Itgam
Mus musculus, miEAA, miRTarBase mature

microRNAs (5):
mmu-miR-342-3p, mmu-miR-377-3p, mmu-miR-3473c, mmu-miR-343, mmu-miR-207
